Set: TG(22:0/18:4(6Z,9Z,12Z,15Z)/16:1(9Z))
Species: Homo sapiens
Database: Harmonizome dataset HMDB Metabolites of Enzymes
Link: http://www.hmdb.ca/metabolites/HMDB46859
Set type: metabolite
Association: protein-metabolite associations by manual literature curation
Measurement: association by literature curation

Genes (34):
- MOGAT1 (monoacylglycerol O-acyltransferase 1)
- LPL (lipoprotein lipase)
- P4HB (prolyl 4-hydroxylase subunit beta)
- APOB (apolipoprotein B)
- MOGAT2 (monoacylglycerol O-acyltransferase 2)
- PLB1 (phospholipase B1)
- PNLIPRP1 (pancreatic lipase related protein 1)
- PNPLA4 (patatin like domain 4, phospholipase and triacylglycerol lipase)
- CPT1B (carnitine palmitoyltransferase 1B)
- APOE (apolipoprotein E)
- PNLIPRP2 (pancreatic lipase related protein 2 (gene/pseudogene))
- MTTP (microsomal triglyceride transfer protein)
- LIPA (lipase A, lysosomal acid type)
- APOA1 (apolipoprotein A1)
- LIPG (lipase G, endothelial type)
- MOGAT3 (monoacylglycerol O-acyltransferase 3)
- APOA4 (apolipoprotein A4)
- LIPC (lipase C, hepatic type)
- SLC27A1 (solute carrier family 27 member 1)
- CEL (carboxyl ester lipase)
- APOC3 (apolipoprotein C3)
- CETP (cholesteryl ester transfer protein)
- DGAT2 (diacylglycerol O-acyltransferase 2)
- LIPE (lipase E, hormone sensitive type)
- DGAT1 (diacylglycerol O-acyltransferase 1)
- PNLIP (pancreatic lipase)
- CES1 (carboxylesterase 1)
- APOA5 (apolipoprotein A5)
- MGLL (monoglyceride lipase)
- CPT2 (carnitine palmitoyltransferase 2)
- CPT1A (carnitine palmitoyltransferase 1A)
- LIPF (lipase F, gastric type)
- CD36 (CD36 molecule (CD36 blood group))
- PNPLA3 (patatin like domain 3, 1-acylglycerol-3-phosphate O-acyltransferase)
